GO term: purine-containing compound metabolic process
Species: Bos taurus
Database: Gene Ontology annotations
Description: The chemical reactions and pathways involving a purine-containing compound, i.e. any compound that contains purine or a formal derivative thereof.
Identifier: GO:0072521
Synonyms: purine and derivative metabolic process; purine-containing compound metabolism
Parent terms: is a metabolic process
Child terms with annotated genes: purine nucleobase metabolic process (16); purine nucleotide metabolic process (212); acyl-CoA metabolic process (54); coenzyme A metabolic process (14); purine nucleoside bisphosphate metabolic process (3); purine nucleoside metabolic process (27); urate metabolic process (9); purine-containing compound biosynthetic process (139); purine-containing compound catabolic process (72)
Aspect: biological process
Further genes annotated only to more specific terms: 302
Evidence codes: IEA electronic annotation

Genes annotated directly (1):
- NME1 (non-metastatic cells 1, protein (NM23A) expressed in): involved in, IEA
